microRNA set: adenine biosynthetic process (GO:0046084)
Species: Homo sapiens
Database: miEAA, GO Annotations indirect mature

microRNAs (7):
hsa-miR-484, hsa-miR-320a-3p, hsa-miR-342-3p, hsa-miR-18a-3p, hsa-miR-744-5p, hsa-miR-615-3p, hsa-miR-769-5p
